Structure: urethral fold
Species: Mus musculus
Database: Alliance of Genome Resources curated wild-type expression
Description: The urethral fold (TS:20-TS:27) is the mesenchyme adjacent to the epithelium of phallic urethra that is thought to fuse during internalization of the urethra in males, however whether or not this mesenchyme fuses is unclear. Present in both males and females from E12.5 (Suzuki et al., 2002). Part of the genital tubercle.
Identifier: EMAPA:30888
Parent terms: part of genital tubercle
Child terms with annotated genes: urethral fold of male (14); urethral fold of female (7)
Aspect: anatomical structure

Genes expressed here (4):
- Shh (sonic hedgehog signaling molecule): (TS22, RNA in situ) PMID:24479159
- Hoxa13 (homeobox A13): (TS23, RNA in situ) PMID:21267068
- Spire2 (spire type actin nucleation factor 2): (TS23, RNA in situ) PMID:21267068
- Cyp3a11 (cytochrome P450, family 3, subfamily a, polypeptide 11): (TS23, RNA in situ) PMID:21267068

Further genes annotated to more specific terms (16):
Aldoa Ar Crip2 Dgkk Efnb2 Epha4 Esrrg Isl1 Lhx4 Myl9 Ndrg2 Nfib Six6 Smc2 Sqstm1 Tcf7
